microRNA set: Nucleotide excision repair
Species: Mus musculus
Database: miEAA, KEGG mature

microRNAs (87):
- mmu-miR-26a-5p
- mmu-miR-5127
- mmu-miR-186-5p
- mmu-miR-378a-3p
- mmu-miR-302a-3p
- mmu-miR-495-3p
- mmu-miR-17-5p
- mmu-miR-466f-3p
- mmu-miR-466a-5p
- mmu-miR-155-5p
- mmu-miR-105
- mmu-miR-223-3p
- mmu-miR-10b-5p
- mmu-miR-298-5p
- mmu-miR-3474
- mmu-miR-376a-3p
- mmu-miR-706
- mmu-let-7b-5p
- mmu-miR-1195
- mmu-miR-546
- mmu-miR-3110-5p
- mmu-miR-338-3p
- mmu-miR-511-3p
- mmu-miR-1199-5p
- mmu-miR-669b-5p
- mmu-miR-3064-5p
- mmu-miR-876-5p
- mmu-miR-3057-3p
- mmu-miR-302b-3p
- mmu-miR-1198-5p
- mmu-miR-3082-5p
- mmu-miR-466p-5p
- mmu-miR-1981-5p
- mmu-miR-329-3p
- mmu-miR-466k
- mmu-miR-1192
- mmu-miR-425-5p
- mmu-miR-5125
- mmu-miR-1946a
- mmu-miR-466l-5p
- mmu-miR-466i-5p
- mmu-miR-339-5p
- mmu-miR-703
- mmu-miR-302d-3p
- mmu-miR-1971
- mmu-miR-804
- mmu-miR-709
- mmu-miR-291a-3p
- mmu-miR-467f
- mmu-miR-1187
- mmu-miR-290a-5p
- mmu-miR-466e-5p
- mmu-miR-692
- mmu-miR-294-3p
- mmu-miR-295-3p
- mmu-miR-5110
- mmu-miR-539-3p
- mmu-miR-362-3p
- mmu-miR-150-5p
- mmu-miR-541-5p
- mmu-miR-466d-5p
- mmu-miR-466q
- mmu-miR-5113
- mmu-miR-3113-5p
- mmu-miR-691
- mmu-miR-5101
- mmu-miR-3103-3p
- mmu-miR-759
- mmu-miR-3089-5p
- mmu-miR-10a-5p
- mmu-miR-19b-3p
- mmu-miR-669f-3p
- mmu-miR-1194
- mmu-miR-466i-3p
- mmu-miR-124-3p
- mmu-miR-3085-3p
- mmu-miR-1955-5p
- mmu-miR-139-5p
- mmu-miR-212-5p
- mmu-miR-665-3p
- mmu-miR-292a-5p
- mmu-miR-5135
- mmu-miR-136-5p
- mmu-miR-350-3p
- mmu-miR-3065-5p
- mmu-miR-381-3p
- mmu-miR-188-3p
